KDM5B (lysine demethylase 5B)
Homo sapiens, ChEA3 tissue library, innate immunity

Content: genes co-expressed with the factor in samples of this tissue

Co-expressed genes (300):
RSF1, IRS1, TNKS, PREPL, LSM14A, ZNF711, RABGAP1, YES1, OGA, LRCH2, SH3BGRL2, TCEAL7, SNAP91, AXIN2, ZNF536, ELAVL3, TOX3, SMC3, ZFYVE9, ATRX, CADM2, NSD3, PPFIA3, PAX3, TRPC1,
CDK5R1, NOL4, PDZRN3, YAP1, PCDH17, PARD3, ARHGAP39, CACHD1, ZNF300, FBXO11, DZIP1, GPRASP2, ABI2, LRP6, PEG3, FAM184A, WNK3, NCAM2, HMGN1, TP53BP1, DACH1, RUFY3, FSTL5, ADGRL3, NCKAP1,
IRX2, FAM171B, ZC3H13, RCN2, SOX9, PPP1R3C, ZNF532, NR2F2, MAGI1, TJP1, CLIP3, SPTBN1, FAM171A1, SOCS7, PCDH7, DLG5, CASK, SMARCA1, SCRN1, WASF1, PCDHA6, VANGL2, MID1, PGAP1, EPB41L4B,
CDC42BPA, PCDH10, GRIA3, JAM3, GRIA4, NAP1L3, DLG3, EN2, SCHIP1, SCN8A, DYNC1LI2, ARFGEF3, PPFIA2, FAT3, KIF5C, MAP9, NOS1AP, NYAP1, FNBP1L, KIF21A, DLG2, YLPM1, RFX3, CXADR, GREB1L,
TCAF1, TTC3, ARK2C, KIF3A, CTNND2, TMEM178B, RBFOX2, CLSTN1, CDH2, PHF21B, CRISPLD1, MLF1, ZIC2, MSL1, CASD1, NUDT11, EPHA7, ADGRB3, NAP1L1, ZIC1, PCDHA11, NBEA, SV2A, SGCB, MEX3B,
NOVA1, RAB6B, RP3-403A15.5, NUDT3, SULT4A1, NLGN3, SOX11, RFX4, CPE, MYH10, WNT3, EPHA4, NRG3, TMEM47, FUBP3, RCOR2, ZMYND11, YWHAE, NPAS3, DTNA, MN1, CCDC181, SEMA6A, PTPRD, SLC35F1,
SERINC1, MRFAP1L1, RP11-618P17.4, GLI3, PAK3, MBOAT2, MARK1, TSPYL4, SLAIN1, NLGN4X, GPRASP1, ASXL3, KIAA0408, SYT11, MAP6, NOVA2, KIAA1549L, GPM6B, PFN2, NEO1, MAP2, ANKRD50, NMNAT2, PNMA2, TMEFF1,
DDAH1, PRKCI, TEAD1, ZMYM2, RALYL, DPP10, RUNX1T1, SOBP, FGF11, PAFAH1B1, ZIC3, MAPK10, PRICKLE2, ELAVL2, PSD2, RP11-382A20.3, KCNJ4, TUSC3, PYGO1, SDK1, MORN4, KIF5A, PTPN21, NUDT10, POU3F3,
HTATSF1, ANK2, CFDP1, DCLK1, RUNDC3B, ATAD1, HSPA12A, ZFHX4, KIAA1549, TUBB2B, STOX2, CD24, ARHGAP21, ADGRL2, SLC8A2, SAMD8, NAPB, SCD5, FAM168B, NINL, AGAP1, LRRC7, ATCAY, MEGF10, ARHGAP35,
HSDL1, LRRC4C, FEZ1, KLF7, BSN, CHL1, SERTAD4, NREP, DCLK2, FAT4, TRIM9, NAP1L2, USP31, CACNA2D1, CRMP1, ZNF608, UBE2QL1, TMEM200C, ST8SIA1, LCA5, LRRN1, HNRNPDL, MYEF2, USP22, TRIM2,
HABP4, ENAH, TMEM132C, SCN3B, NFIA, MAGI3, KAZN, WASF3, RP11-114H7.1, FRRS1L, IGDCC4, SEC63, CAP2, JAM2, SCN3A, FZD3, DCX, SYT13, SORBS1, TSPAN5, PJA1, NDFIP1, KLC1, GRIA2, GPM6A,
GOLGA2P10, SOX1, ROBO2, UNC5D, PNMA8A, MPDZ, POU3F2, GNAO1, CADPS, CNN3, PGAP4, DBN1, MAGI2, EBF2, EFNB2, RBFOX1, TERF2IP, CNTN1, CDR1, SMARCC2, MAP1B, PNN, IL17D, ATP9A, CEBPG
